p27kip1
Homo sapiens, Harmonizome dataset Phosphosite Textmining Biological Term Annotations

Set type: biological term
Association: protein-biological term associations by occurrence of biological term in abstracts of publications describing phosphosite on protein
Measurement: association by text-mining

Genes (52):
- AKT1 (AKT serine/threonine kinase 1)
- RBL2 (RB transcriptional corepressor like 2)
- RPS6KB1 (ribosomal protein S6 kinase B1)
- CDK2 (cyclin dependent kinase 2)
- YWHAZ (tyrosine 3-monooxygenase/tryptophan 5-monooxygenase activation protein zeta)
- TSC2 (TSC complex subunit 2)
- MAGEA11 (MAGE family member A11)
- PTK2 (protein tyrosine kinase 2)
- PSMB6 (proteasome 20S subunit beta 6)
- TP53 (tumor protein p53)
- PXN (paxillin)
- GSK3A (glycogen synthase kinase 3 alpha)
- ACACA (acetyl-CoA carboxylase alpha)
- CDK1 (cyclin dependent kinase 1)
- CDK4 (cyclin dependent kinase 4)
- CCND1 (cyclin D1)
- PRKAA1 (protein kinase AMP-activated catalytic subunit alpha 1)
- RNF7 (ring finger protein 7)
- CDKN1C (cyclin dependent kinase inhibitor 1C)
- PLD2 (phospholipase D2)
- STAT1 (signal transducer and activator of transcription 1)
- RAG2 (recombination activating 2)
- PDPK1 (3-phosphoinositide dependent protein kinase 1)
- CCNA2 (cyclin A2)
- MAPK1 (mitogen-activated protein kinase 1)
- CEBPB (CCAAT enhancer binding protein beta)
- MAPK3 (mitogen-activated protein kinase 3)
- STAT3 (signal transducer and activator of transcription 3)
- MYOD1 (myogenic differentiation 1)
- MAPK14 (mitogen-activated protein kinase 14)
- CDKN1A (cyclin dependent kinase inhibitor 1A)
- FOXO3 (forkhead box O3)
- JAK2 (Janus kinase 2)
- RPS6 (ribosomal protein S6)
- FOXO1 (forkhead box O1)
- BAD (BCL2 associated agonist of cell death)
- STAT5A (signal transducer and activator of transcription 5A)
- RB1 (RB transcriptional corepressor 1)
- CDC34 (cell division cycle 34, ubiquitin conjugating enzyme)
- PHOX2A (paired like homeobox 2A)
- LGALS3 (galectin 3)
- CDKN1B (cyclin dependent kinase inhibitor 1B)
- FOXO4 (forkhead box O4)
- EPOR (erythropoietin receptor)
- STAT5B (signal transducer and activator of transcription 5B)
- STMN1 (stathmin 1)
- SKP2 (S-phase kinase associated protein 2)
- SHC1 (SHC adaptor protein 1)
- CDKN2A (cyclin dependent kinase inhibitor 2A)
- GSK3B (glycogen synthase kinase 3 beta)
- PTEN (phosphatase and tensin homolog)
- CCNE1 (cyclin E1)
